# NSML

Organism: Caenorhabditis elegans
Source: WormBase anatomy annotations

Pharyngeal neurosecretory motorneuron, contain serotonin

Genes expressed here (64):
- aho-3 (Alpha/beta hydrolase domain-containing protein aho-3): WBPaper00040997
- bas-1 (Aromatic-L-amino-acid decarboxylase): WBPaper00024422; WBPaper00060815 | enriched, WBPaper00065841
- cat-1 (Major facilitator superfamily (MFS) profile domain-containing protein): WBPaper00003348 | enriched, WBPaper00065841
- cat-4 (GTP cyclohydrolase 1): WBPaper00005354; WBPaper00046585 | enriched, WBPaper00065841
- ced-3 (Cell death protein 3 subunit p17): WBPaper00048973
- ceh-2 (Homeobox protein ceh-2): WBPaper00005973; WBPaper00060123; WBPaper00060815 | enriched, WBPaper00065841
- ceh-34 (Homeobox protein ceh-34): WBPaper00037049; WBPaper00060123 | enriched, WBPaper00065841
- ckr-1 (G-protein coupled receptors family 1 profile domain-containing protein): WBPaper00062141 | enriched, WBPaper00065841
- del-3 (DEgenerin Like): WBPaper00055961 | enriched, WBPaper00065841
- del-7 (Acid-sensing ion channel 1-like): WBPaper00055961
- dkf-1 (Serine/threonine-protein kinase dkf-1): WBPaper00027322
- dkf-2 (Serine/threonine-protein kinase dkf-2): WBPaper00035080
- dop-3 (Dopamine receptor 3): WBPaper00044605
- eat-4 (Major facilitator superfamily (MFS) profile domain-containing protein;putative vesicular glutamate transporter eat-4): WBPaper00003349
- egl-18 (Putative transcription factor egl-18): WBPaper00053860
- egl-46 (Transcription factor egl-46): WBPaper00053860
- exc-7 (RRM domain-containing protein): WBPaper00058767
- flp-34 (FMRF-Like Peptide): WBPaper00059878 | enriched, WBPaper00065841
- flp-4 (FMRF-Like Peptide): WBPaper00024197; WBPaper00044605 | enriched, WBPaper00065841
- glr-7 (GLutamate Receptor family (AMPA)): WBPaper00004567
- glr-8 (Ionotropic glutamate receptor L-glutamate and glycine-binding domain-containing protein): WBPaper00004567; WBPaper00060815 | enriched, WBPaper00065841
- goa-1 (Guanine nucleotide-binding protein G(o) subunit alpha): WBPaper00002141
- gpa-18 (G Protein, Alpha subunit): WBPaper00060815
- gpla-1 (Bursicon): WBPaper00035174; WBPaper00044605; WBPaper00065640 | enriched, WBPaper00065841
- hlh-3 (Helix-loop-helix protein 3): WBPaper00053860
- hst-3.1 (Sulfotransferase domain-containing protein): WBPaper00041895
- ins-1 (Insulin-like peptide INSL5): WBPaper00004623; WBPaper00028757; WBPaper00062350
- lin-41 (Protein lin-41): WBPaper00061922
- mgl-1 (G-protein coupled receptors family 3 profile domain-containing protein;putative metabotropic glutamate receptor mgl-1): WBPaper00032082; WBPaper00044605; WBPaper00046658; 2 more | enriched, WBPaper00065841
- mgl-2 (G-protein coupled receptors family 3 profile domain-containing protein): WBPaper00046658
- mgl-3 (G-protein coupled receptors family 3 profile domain-containing protein): WBPaper00032082; WBPaper00044605; WBPaper00046658; 1 more | enriched, WBPaper00065841
- mig-10 (Abnormal cell migration protein 10): WBPaper00041797
- mod-5 (Transporter): WBPaper00038521 | enriched, WBPaper00065841
- mpz-1 (PDZ domain-containing protein): WBPaper00055646; WBPaper00028370
- ncam-1 (NCAM (neural cell adhesion molecule) homolog): WBPaper00033047 | enriched, WBPaper00065841
- nhr-239 (Nuclear receptor domain-containing protein): enriched, WBPaper00065841 | uncertain, WBPaper00041200
- nlp-13 (Neuropeptide-Like Protein): WBPaper00004975; WBPaper00044605 | enriched, WBPaper00065841
- nlp-18 (Neuropeptide-Like Protein): WBPaper00004975
- nlp-19 (Neuropeptide-Like Protein): WBPaper00004975
- nlp-3 (Neuropeptide-Like Protein): WBPaper00044605; WBPaper00056096 | enriched, WBPaper00065841
- npr-6 (G-protein coupled receptors family 1 profile domain-containing protein): WBPaper00045974 | enriched, WBPaper00065841
- ntc-1 (Nematocin): WBPaper00041683; WBPaper00041684
- pezo-1 (Piezo-type mechanosensitive ion channel component 1): WBPaper00062168
- pfk-1.1 (ATP-dependent 6-phosphofructokinase 1): WBPaper00049486
- plr-1 (putative E3 ubiquitin-protein ligase plr-1): WBPaper00044679
- ptps-1 (Putative 6-pyruvoyl tetrahydrobiopterin synthase): WBPaper00044605
- qdpr-1 (Dihydropteridine reductase): WBPaper00046585
- rig-3 (Neuronal immunoglobulin domain-containing protein rig-3): WBPaper00033047 | enriched, WBPaper00065841
- rig-6 (Contactin rig-6): WBPaper00033047
- scd-2 (ALK tyrosine kinase receptor homolog scd-2): WBPaper00044605
- ser-2 (G-protein coupled receptors family 1 profile domain-containing protein;Tyramine receptor Ser-2): WBPaper00006180
- ser-4 (G-protein coupled receptors family 1 profile domain-containing protein): WBPaper00041535; WBPaper00062573
- spp-12 (Saposin B-type domain-containing protein): WBPaper00041035
- srab-4 (Serpentine Receptor, class AB (Class A-like)): WBPaper00024667 | enriched, WBPaper00065841
- tbx-2 (T-box protein 2): WBPaper00006381
- tph-1 (Biopterin-dependent aromatic amino acid hydroxylase family profile domain-containing protein): WBPaper00003903; WBPaper00003783; WBPaper00028350; 6 more | enriched, WBPaper00065841
- tsp-17 (Tetraspanin-17): WBPaper00046082
- ttx-3 (LIM/homeobox protein ttx-3): WBPaper00044605; WBPaper00060123 | enriched, WBPaper00065841
- twk-46 (Two pore potassium channel protein sup-9): WBPaper00045974 | enriched, WBPaper00065841
- tyra-2 (Tyramine receptor tyra-2): WBPaper00057066; WBPaper00026606
- unc-103 (Cyclic nucleotide-binding domain-containing protein;Potassium voltage-gated channel unc-103): WBPaper00027020
- unc-47 (Vesicular GABA transporter): WBPaper00050266
- unc-86 (Transcription factor unc-86): WBPaper00001357; WBPaper00044605; WBPaper00053860; 2 more | enriched, WBPaper00065841
- unc-9 (Innexin;Innexin unc-9): WBPaper00034741

Genes expressed here: WBPaper00060123 (14):
ceh-100, ceh-21, ceh-30, ceh-38, ceh-39, ceh-41, ceh-44, ceh-48, ceh-58, ceh-74, ceh-82, ceh-88, ceh-89, zfh-2

Genes expressed here: enriched, WBPaper00065841 (175):
glam-4 cav-1 rgs-6 ZK1290.14 F35G12.5 pha-4 F15G9.1 C35E7.11 nsph-1.1 C54E4.4 ZK616.1 nssp-73 dhs-9 ajm-1 F32D1.3 K02E10.6 clik-3 ins-25 gipc-2 kvs-3 rga-6 C32F10.4 vab-2 glr-10 srz-69
F58H1.5 ags-3 nssp-66 spv-1 F19C6.4 C35E7.2 gipc-1 madd-2 cla-1 T10B10.4 C33E10.3 F26F2.8 T01G6.10 K11E4.6 lin-1 nssp-57 D1014.2 ins-29 idpc-7 irld-36 F45D3.2 T25F10.4 T05F1.7 F42A9.6 cal-1
R11G10.3 shw-3 K10C2.2 npr-7 acr-3 T25E4.2 hot-7 spe-15 F57B1.6 C50B8.4 D1053.3 T14B4.8 twk-3 sru-39 gst-40 Y6G8.5 eya-1 C48B6.9 scly-1 F59A7.14 fbxc-41 C07D10.1 upp-1 F42H10.3 kin-36
F35H12.6 F42A9.18 dop-5 col-182 Y49G5B.1 nlp-79 nssp-22 flp-19 glc-3 T05A7.6 nlp-80 nssp-41 F28F5.4 C05E4.15 H03E18.2 pkc-2 ugt-50 rgs-7 glb-24 K07F5.12 R02E12.4 clec-179 nssp-51 ins-10 F54D1.6
idpc-5 lgc-57 die-1 F55D12.5 F54E4.3 F13H8.1 C17G10.3 slc-17.4 F17A9.4 Y9D1A.2 glc-2 fbxc-57 ptrg-1 npr-15 snt-5 hum-6 F38H4.3 F15B9.8 egl-43 F58B4.2 abt-4 B0198.2 frpr-6 glb-11 npr-28
ZC334.7 Y60A3A.21 bath-37 C08G5.6 D1081.4 nrx-1 crb-3 srsx-20 ncs-1 F47B10.6 R01E6.7 flp-21 idpc-6 R11F4.2 F22B5.4 chtl-1 glb-33 F14B6.2 C37A5.11 F13H10.1 nlp-11 F49E11.2 W05H12.1 C03F11.2 lev-1
C56G2.4 srv-7 ins-28 nssp-12 C51E3.10 lgc-47 R02E12.12 F09B9.5 EGAP5.1 npr-33 irld-34 nhr-194 nlp-81 mct-6 W02H3.3 nhr-186 dmsr-3 pgp-5 W07G4.5 nhr-105 K03H6.5 C10B5.3 nhr-15 basl-1 ZC443.2

Identifier: WBbt:0004457
Parent terms: is a NSM
